Organism: Homo sapiens
Source: Harmonizome dataset InterPro Predicted Protein Domain Annotations
Set type: protein domain
Association: protein-protein domain associations by sequence similarity to domain signatures
Measurement: association by computational motif search

Genes (12):
CAD, CPS1, CTPS1, CTPS2, GATD1, GGH, GMPS, LOC102724023, PARK7, PFAS, TCAF1, TCAF2

Set: Class I glutamine amidotransferase-like
Link: https://www.ebi.ac.uk/interpro/entry/IPR029062
